# mitocytosis

Organism: Macaca mulatta
Source: Gene Ontology annotations
Aspect: biological process
Evidence codes: IBA biological aspect of ancestor; IEA electronic annotation

A migrasome-mediated selective removal of damaged mitochondria process that maintains mitochondrion homeostasis in migrating cells.

Genes annotated directly (2):
- EPCIP (exosomal polycystin 1 interacting protein): involved in, IBA; IEA
- PKD1 (polycystin 1, transient receptor potential channel interacting): involved in, IEA

Identifier: GO:0160040
Parent terms: is a mitochondrion distribution; is a establishment of mitochondrion localization; is a migracytosis
